Organism: Mus musculus
Source: MSigDB 2026.2.Mm, GO biological process

Members (23):
- Adi1 (acireductone dioxygenase 1)
- Ahcy (S-adenosylhomocysteine hydrolase)
- Ahcyl1 (S-adenosylhomocysteine hydrolase-like 1)
- Ahcyl2 (S-adenosylhomocysteine hydrolase-like 2)
- Apip (APAF1 interacting protein)
- Blmh (bleomycin hydrolase)
- Bphl (biphenyl hydrolase like)
- Cbs (cystathionine beta-synthase)
- Cps1 (carbamoyl-phosphate synthetase 1)
- Cth (cystathionine gamma lyase)
- Dpep1 (dipeptidase 1)
- Enoph1 (enolase-phosphatase 1)
- Gnmt (glycine N-methyltransferase)
- Mars1 (methionine-tRNA synthetase 1)
- Mmut (methylmalonyl-Coenzyme A mutase)
- Mpst (mercaptopyruvate sulfurtransferase)
- Mri1 (methylthioribose-1-phosphate isomerase 1)
- Mtap (methylthioadenosine phosphorylase)
- Mthfd1 (methylenetetrahydrofolate dehydrogenase (NADP+ dependent), methenyltetrahydrofolate cyclohydrolase, formyltetrahydrofolate synthase)
- Mthfr (methylenetetrahydrofolate reductase)
- Mtr (5-methyltetrahydrofolate-homocysteine methyltransferase)
- Mtrr (5-methyltetrahydrofolate-homocysteine methyltransferase reductase)
- Nox4 (NADPH oxidase 4)

Gene set: GOBP_HOMOCYSTEINE_METABOLIC_PROCESS
homocysteine metabolic process
Exact source: GO:0050667
